Organism: Homo sapiens
Source: Harmonizome dataset GO Biological Process Annotations 2023
Set type: biological process
Association: gene-biological process associations from curated gene annotations
Measurement: association by literature curation

Genes (7):
- SASS6 (SAS-6 centriolar assembly protein)
- NUMA1 (nuclear mitotic apparatus protein 1)
- DYNC1H1 (dynein cytoplasmic 1 heavy chain 1)
- STIL (STIL centriolar assembly protein)
- CPAP (centrosome assembly and centriole elongation protein)
- GPSM2 (G protein signaling modulator 2)
- SPAG5 (sperm associated antigen 5)

Gene set: positive regulation of spindle assembly
Link: http://amigo.geneontology.org/amigo/term/GO_1905832
